Organism: Homo sapiens
Source: LncTarD

Positively regulated targets (1):
- TTR (transthyretin): Skin melanoma, tumorigenesis(+);cell metastasis(+);cell proliferation(+);cell migration(+);apoptosis process(-); PMID 32820147

Regulator (lncRNA or gene): lncRNA-TTN-AS1
